GO term: negative regulation of fatty acid beta-oxidation
Species: Rattus norvegicus
Database: Gene Ontology annotations
Description: Any process that stops, prevents, or reduces the frequency, rate or extent of fatty acid beta-oxidation.
Identifier: GO:0031999
Synonyms: down regulation of fatty acid beta-oxidation; down-regulation of fatty acid beta-oxidation; downregulation of fatty acid beta-oxidation
Parent terms: is a regulation of fatty acid beta-oxidation; is a negative regulation of fatty acid oxidation; is a negative regulation of lipid catabolic process
Regulates: negatively regulates fatty acid beta-oxidation
Aspect: biological process
Evidence codes: HMP high-throughput mutant phenotype; IDA direct assay; IEA electronic annotation; IMP mutant phenotype; ISO sequence orthology; ISS sequence or structural similarity

Genes annotated directly (8):
- Acacb (acetyl-CoA carboxylase beta): involved in, IEA; ISO
- Akt1 (AKT serine/threonine kinase 1): involved in, ISO
- Cnr1 (cannabinoid receptor 1): involved in, IMP PMID:19724020
- Dbi (diazepam binding inhibitor, acyl-CoA binding protein): involved in, IDA PMID:11485163
- Etfbkmt (electron transfer flavoprotein subunit beta lysine methyltransferase): involved in, ISS; IEA; ISO
- Mfsd2a (MFSD2 lysolipid transporter A, lysophospholipid): acts upstream of or within, ISO
- Pink1 (PTEN induced kinase 1): involved in, HMP PMID:25421206
- Plin5 (perilipin 5): involved in, ISS; IEA; ISO
